# Periodic fever

Organism: Homo sapiens
Source: DisGeNET, all sources
Class: Disease or Syndrome

Score 0.1 to 0.3 (1):
- NLRP3 (NLR family pyrin domain containing 3)

Score below 0.1, mostly text-mined (18):
TNFRSF1A MEFV TNF NLRP12 CRK MAPK14 IL1B IL6 MVK MAPK1 AIMP2 IL36R GRAP2 SPAG7 AHSA1 RNF19A POLDIP2 ALPK1

UMLS: C0015974
